Organism: Homo sapiens
Source: Harmonizome dataset HMDB Metabolites of Enzymes
Set type: metabolite
Association: protein-metabolite associations by manual literature curation
Measurement: association by literature curation

Genes (34):
APOA1, APOA4, APOA5, APOB, APOC3, APOE, CD36, CEL, CES1, CETP, CPT1A, CPT1B, CPT2, DGAT1, DGAT2, LIPA, LIPC, LIPE, LIPF, LIPG, LPL, MGLL, MOGAT1, MOGAT2, MOGAT3,
MTTP, P4HB, PLB1, PNLIP, PNLIPRP1, PNLIPRP2, PNPLA3, PNPLA4, SLC27A1

Gene set: TG(20:3n6/16:0/20:4(5Z,8Z,11Z,14Z))
Link: http://www.hmdb.ca/metabolites/HMDB53678
